Gene list: MP_DECREASED_STEREOTYPIC_BEHAVIOR
Species: Mus musculus
Database: MSigDB 2026.2.Mm, Mammalian Phenotype Ontology
Description: less frequent incidence of repetitive, invariant, persistent motor patterns that do not appear to be purposeful
Exact source: MP:0003908

Members (9):
Caskin1 Cbarp Dlg4 Gnpat Hnrnph2 Kansl1 Pcsk1n Shank3 Tardbp
